Organism: Homo sapiens
Source: miEAA, GO Annotations indirect mature

microRNAs (4):
- hsa-miR-205-5p
- hsa-miR-582-3p
- hsa-miR-335-5p
- hsa-miR-582-5p

microRNA set: regulation of neuron maturation (GO:0014041)
